Gene list: PMC8931935-JCB 202104022 DataS2.xlsx-Venn Down-Down correlation-Common To Our Bioset Musc Atrophy And Musc DMD
Species: Homo sapiens
Database: Enrichr library Rummagene signatures
Study: PMC8931935
Set type: gene sets mined from supplementary tables of open-access papers
Resource: https://rummagene.com/

Labelled down (113):
ABCA2, ADM2, AKIRIN1, ARHGAP1, ARPC4, ARVCF, ATG9A, ATRNL1, BANP, BCL2, BCL6, CD82, CLCNKA, CLCNKB, COX6A1, CRIM1, CRKL, CTNNA3, DDX54, DGCR2, DUSP16, ENG, ERGIC1, ERI3, ESRP2,
EXOSC5, FAM20B, FAM234A, FGD4, FKRP, FZR1, GALNT4, GPR157, GPR17, GRWD1, HCAR1, HIF1AN, HIPK2, HS6ST1, HSP90AA1, HSP90AA4P, HSPA1A, HSPB1, IRF2BP2, IRS2, ITGB1, JUN, KCTD20, KIF21A, KIF3C,
KLF2, LIMK2, LRCH4, LYNX1, LYNX1-SLURP2, MIDN, MLF2, NAA11, NAXE, NCOR2, NFATC1, NFATC2, NFIL3, NPAS3, OTUD5, PARVB, PCSK6, PFKFB2, PGAM2, PITX1, PLA2G6, PLPP7, POC1B-GALNT4, POPDC3, PPDPF,
RAI1, RBM17, RBM38, RCE1, RHOQ, RIPOR2, RNF115, RNF128, RPS6KA2, RPS6KA3, SCARF2, SCML4, SCN4B, SEMA5A, SGCB, SLAIN2, SLC30A2, SLC39A1, SLC5A3, SLC9A2, SLCO2A1, SMTNL2, SNRPB, SNRPC, SPATA2,
STEAP3, SYNPO, SYNPO2, SYPL1, TMEM150A, TMTC4, TMUB1, TOB1, TREX2, TSPAN8, TXNL4A, USP21, ZNRD2
